Organism: Pseudomonas aeruginosa PAO1
Source: iModulonDB, dataset precise411
Method: independent component analysis of an RNA expression compendium
Expression variance explained: 0.67%

Member genes:
- PA2384: hypothetical protein [Inorganic ion transport and metabolism]
- fpvA (PA2398): ferripyoverdine receptor [Cell wall/membrane/envelope biogenesis]
- PA2403: hypothetical protein [Function unknown]
- PA2404: hypothetical protein [Function unknown]
- PA2405: hypothetical protein
- PA2406: hypothetical protein
- PA2407: adhesion protein [Inorganic ion transport and metabolism]
- PA2408: ABC transporter ATP-binding protein [Inorganic ion transport and metabolism]
- PA2409: ABC transporter permease [Inorganic ion transport and metabolism]
- PA2410: hypothetical protein [Inorganic ion transport and metabolism]

iModulon: FpvR iModulon
Regulator: FpvR
Function: Ferripyoveridine system
Category: Metal Homeostasis
Overlap with the known regulon: precision 80%, recall 100%
